# myocarditis

Organism: Homo sapiens
Source: Harmonizome dataset DISEASES Text-mining Gene-Disease Association Evidence Scores
Set type: disease
Association: gene-disease associations from automated text-mining of biomedical literature
Measurement: association by text-mining

An extrinsic cardiomyopathy that is characterized as an inflammation of the heart muscle. (Human Disease Ontology, DOID_820)

Genes (308):
CD4, TNNI3, CXADR, TNNT2, MYH6, TNF, PRF1, ACE, KCNA4, PIK3C2A, IL1B, IFNA6, TSPO, CD55, NPPA, SARDH, CCL2, IL10, CD3D, CD1D, TLR3, NOS2, CRP, DMGDH, IL12RB1,
TGFB1, IL2, IL17A, FOXP3, ICAM1, MMP9, TXN, DMD, IL6, THY1, MB, CCL3, FASLG, ITGAM, NPPB, CD68, IL4, CCR5, TLR4, TNC, TTN, IRF3, MMP2, ZNF354B, EDA,
CD276, CD79A, H2AC20, H2AC19, H2AC18, BNIP2, SOCS1, ADAMTS1, COX6A2, GOT1, CTLA4, CCR1, TIMP1, NTSR1, SGCD, VCAM1, GOT2, HLA-B, CASP3, IFNB1, DNTT, IFIH1, IL1A, CA5B, SPP1,
TNFSF9, FBRS, FANCB, SOD2, STAT4, STING1, TBX21, SEMA4A, IFNA1, CHM, DYNC1LI1, CD70, TLR8, TNFSF8, COQ9, ADRB1, GJA1, PDGFC, CD8A, COX6A1, JUP, FN1, CXCL10, CD86, TREX1,
CKMT1A, FPGT, CKMT2, RIGI, PSMB10, TNFRSF1B, JMY, RNASEH2A, PKP2, CKMT1B, ARHGEF4, RAG2, LCK, RPS20, NOX4, TNFRSF1A, LY6E, IRF9, CTNS, CUX2, CD69, CD40, DSP, ACTC1, NELFCD,
TPM1, CD27, ICOSLG, GPX1, EDEM1, GZMA, LMNA, CXCL9, HLA-E, MYD88, DECR1, NR1I2, DNAJB9, RYR1, CKB, CMA1, CCL5, RAG1, MMP3, DLD, DMBX1, DDIT3, IFNA13, CCN2, GATA4,
AP1M2, FTMT, IFNA5, IFNA2, SCGB1D2, TLR9, GPX5, NDUFV1, GPX4, NEBL, IRF1, IRF7, AP2M1, IL1RN, CSF2, TDP2, OAT, CD80, SELE, CKM, SPRY1, TP53BP2, DNAH8, RBMY1A1, MYL11,
CCL4, LGALS9, TLR2, STAT3, SLC25A6, KCNA5, ZC3H12A, MAVS, TRAC, SCN5A, HMGB1, PPARG, NFKBIE, CCR2, FBXL15, CCL13, ZNF148, HACL2, CD40LG, ERH, IGHV1-2, CAT, PDCD1, HRH1, ALB,
NEXN, MYL12B, CD44, LARGE2, ARSI, BAX, F3, GATA3, CLMP, STAT2, AMY2A, GJB6, CLC, CALM3, CALM2, CAV2, TRIM21, AKAP9, PCBP2, ARR3, CALM1, EIF4B, CSNK2B, SNTA1, GDI2,
TIMP4, RPTOR, PLXNB1, STAT1, JUN, ACTG1, SIRPA, NTF4, COL1A2, ITGA4, RYR2, IL17RA, DNASE2, FBXO2, CIITA, LYZ, ACE2, ATP11A, CXCL8, DNA2, IL27, CXCR3, GYPC, PITX1, VIL1,
CASP8, IL22, POMC, ADAM23, CYP11B2, PRRC2A, GPR135, EDN1, ACSS2, DR1, H1-1, IFNGR1, RASA1, IL21, SORBS1, B3GAT1, TMPRSS13, DLEC1, HLA-DRB1, BIN3, CHRFAM7A, DPP6, RELA, ARF1, PIGY,
GPR148, EOMES, OSM, LSR, NPY, RBMS1, AIF1, CTF1, ACP3, SPSB1, FDFT1, HTN3, GNLY, NEFM, HES5, PRIMA1, ADM, IL2RA, FBXO17, NOS3, NPPC, MRC1, ARG1, CD19, GRB2,
CISH, CCNE1, RPS6, CAV3, VEGFA, ALPG, ALPP, ALPL
